# Episodic hyperhidrosis

Organism: Homo sapiens
Source: DisGeNET, all sources
Class: Finding

Score 0.1 to 0.3 (20):
ALDOB KIF1A DLST FH MAX MDH2 RET SCN9A SDHA SDHB SDHC SDHD VHL SLC25A11 ELP1 KIF1B RETREG1 SDHAF2 TMEM127 WNK1

UMLS: C1857171
